# type 1 cannabinoid receptor binding

Organism: Caenorhabditis elegans
Source: Gene Ontology annotations
Aspect: molecular function
Evidence codes: IBA biological aspect of ancestor

Binding to a type 1 cannabinoid receptor.

Genes annotated directly (1):
- F29A7.4 (CB1 cannabinoid receptor-interacting protein 1): enables, IBA

Identifier: GO:0031718
Parent terms: is a cannabinoid receptor binding
